Organism: Homo sapiens
Source: Harmonizome dataset NURSA Protein Complexes
Set type: protein complex
Association: protein-protein complex associations by identification of protein in complex recovered using IP-MS
Measurement: protein complex by immuno-precipitation followed by mass spectrometry

Genes (362):
GAPDH, DDX50, BPTF, POLR1F, EXOSC9, PCBP2, MYH9, GTF3C4, G3BP1, DYNC1H1, PRPF19, RPL15, HSPA9, MYBBP1A, NHP2, SYNCRIP, H4C15, HSPA1L, DDX17, ZFP91, TUBA3E, ZFR, HSPA5, HNRNPA1, BRIX1,
EBNA1BP2, PRRC2A, CHD4, NUP93, TUBB2A, PCBP1, HNRNPAB, UBA52, INTS2, TOP1, MKI67, DSP, HSPA1A, EHMT2, KLHL9, RPS19, TPR, ZMYND8, RIF1, SEPTIN9, POLR1G, MGA, INTS9, PRKDC, INTS4,
ABCF1, HNRNPA2B1, RPL3, ACTL6A, TSPYL1, POLR2A, TUBB, HSPA1B, RCOR2, BAX, EIF4A2, RBMXL1, INTS8, BAZ1B, CNOT1, FHL2, RPS18, MATR3, RPS3, DDX24, ZNF217, GTF3C1, CLTC, RPL23A, PPP1R10,
INTS10, SMARCA4, SNRPA, RFC1, HSPD1, TARDBP, CSTF1, PDS5A, DDX23, DIDO1, TUBA1C, TOP2B, INTS6, RPS11, CLASP1, HSP90AA1, MSH6, CKAP5, POLDIP3, DKC1, HSD17B4, ILF3, RUVBL2, DDX27, H2AC25,
INTS12, RFC2, POLR2H, SMARCC1, RCN1, PRMT5, ALYREF, CHTOP, XRCC6, CCAR2, CDK12, RBM25, SF3A1, ZNF516, BUB3, DEAF1, PRRC2C, LIMCH1, RPL19, SMARCA1, RFC4, CCT4, AP1M1, TUBB2B, GATAD2B,
KIFC1, AHNAK, KDM5C, GCN1, KDM1A, FOXC1, RPS9, RPL7A, HNRNPR, TOX4, RPS2, PRPF6, VIM, RAB37, RANBP2, TMPO, DDX3X, H2BC21, XRCC5, POLR1A, CPSF6, TUBB4B, NFRKB, RPS7, RPL10,
TAF10, GATAD2A, TCOF1, DDB1, KHDRBS1, CLASP2, INTS13, HSP90AB1, RAB38, GNL3L, ILF2, IPO7, SMARCA5, ESCO1, MTA2, EEF1A1, TP53BP1, RPL13A, MDC1, TRPS1, ACTR1A, SART1, LAS1L, RCOR1, LMO7,
INTS1, SCAF11, EXOSC10, TENT2, NOP58, RPLP0, TRIM28, SF3B1, PWP2, TPM3, NPM1, CDC27, SPTAN1, HNRNPUL2, ACTBL2, CSTF2, KIF24, NOP56, HSPA2, TBL3, RPL17P39, RPL21, MYL12A, HNRNPA1L2, RPL11,
DHX9, ATRIP, FIP1L1, U2AF1, PPM1G, FLNA, CTR9, SF3B2, CTBP2, PBRM1, EEF2, TOP2A, SNRPA1, RPL6, MYH14, EXOSC6, NAT10, YBX1, LMNB1, AHNAK2, FLNB, HNRNPK, WDR5, RBMX, ZNF532,
INTS14, H1-3, EFTUD2, TBC1D5, DDX46, HSPA6, RNF2, SHMT1, CHD3, GTF2I, VCP, MAD1L1, ZNF592, INTS5, RPS14, NUMA1, ZNF687, RPL4, RREB1, RBBP4, RBM15, CCT3, HNRNPA3, RPS8, HCFC1,
PRPF3, ACTB, NONO, TUBB6, HNRNPU, RPS4Y1, RBM26, LMNA, LIMA1, PPP2R1A, KPNB1, PRPF8, TTN, ACTC1, H1-2, DDX21, PHF8, INTS3, TLE3, WDR3, DNMT1, CTBP1, NOL8, HNRNPM, RPL18,
HSPA8, KPNA2, RPL8, ACTG1, RPL5, RPL26L1, SEC16A, RBBP7, MTA1, SNRNP200, ACTA2, EMSY, SFPQ, CHD8, HSPB1, RCOR3, RACGAP1, TUBB7P, RPS27A, HEATR1, NOP10, PUF60, SLTM, SET, TUBB3,
KLHL13, RFC5, NOLC1, MTREX, KDM5D, SPTBN1, PPIB, FUBP1, MTA3, INTS7, PAF1, RASAL2, DDX5, XPO1, RBM39, RPL10A, CPSF7, KIF5B, AP2A1, DCD, MBD3, KIF22, RPL13, RUVBL1, SYMPK,
CCAR1, CHD5, BAZ2A, IQGAP1, GTF3C5, EIF5B, NOP2, SMC3, NCOR1, RPLP2, RPS6, UBQLN1, MTCL1, ATR, EPPK1, NUCLEOLIN, HP1BP3, SUPT16H, RPL7, CDC5L, U2AF2, RPS3A, DHX38, WIZ, EEF1A2,
SMARCA2, SMARCC2, HDAC2, TSPYL2, POLR1C, TUBA1B, CSTF3, ARID3A, HDAC1, INTS11, GNL3, EEF1D

Gene set: BL1576 (ESCO1)
